Gene list: LM4_M2
Species: Homo sapiens
Database: Harmonizome dataset MotifMap Predicted Transcription Factor Targets
Set type: transcription factor
Association: target gene-transcription factor associations predicted using known transcription factor binding site motifs
Measurement: association by computational motif search

Genes (561):
SEC11C, SH2D6, LIN37, MAP2K6, KCTD17, GRIN2D, RASIP1, KCNH4, ZBTB8B, ZNF470, JARID2, NFATC2IP, R3HDM1, COQ10A, RBM6, GABARAP, MIR4779, SCAF1, GTF2E1, AHSA1, DYRK1B, ELMOD3, DPH2, MTM1, WWOX,
ITCH, DCAF17, CCDC150, C8orf44-SGK3, CC2D2B, TIMM22, STRADB, IPO7, GALM, TMEM33, UBXN8, RDH10, ESPL1, PAK2, KCNJ14, BAD, SLC31A2, ABRAXAS2, ZNF264, RBM5, ZNF134, TRIP10, VAMP7, SNORD35B, TMTC3,
HSCB, NAT1, ASXL1, PIK3C2A, UBE2D1, MRPL42, GID4, SMCR8, FOXO4, MRPL32, MRPL19, TRMT10B, FAM185A, PTPN23, ETHE1, LINC00235, ACAD8, WRAP53, ZDHHC16, GRK5, ARL6, PSMD4, CARD8, ZFP1, KBTBD8,
CDC40, MIR135A2, L3MBTL2, ARSK, RNF220, SKP2, ZNF283, FMN2, PEX26, CTIF, ZFP90, CLK2, KLHL24, LRWD1, COX7B, ANKRD13B, DDA1, ABL1, TBC1D23, EXO1, ZSWIM8, ESCO2, C19orf44, ATXN7L2, ABCB8,
SPECC1, CDHR2, WRNIP1, BCAT2, SLC27A4, XPOT, GTPBP8, KIF20A, PTDSS2, SGF29, IGIP, DDX49, RPS6KB2, WNK1, UQCC4, ARV1, CDC6, CCDC28A, SYNGR4, HELT, PPME1, MRPL33, LIN7B, RPL23A, USP35,
RAD51, ATP5F1D, CREBL2, SNAPIN, ZNF691, HBP1, BIRC5, CEP97, FTSJ1, YPEL3, PNKD, ZNF189, UBXN4, SNX27, PTOV1-AS1, SHKBP1, TOGARAM1, TSNAX-DISC1, MBOAT7, CAND1, SAP30, TMEM208, CAPN10, MED11, DNM1L,
ING3, TCOF1, ZSCAN20, CLP1, ZIK1, C2, MEPCE, INCENP, ZNF449, WDR45, ZNF420, GINS3, FKBPL, ZNF451, HDHD5-AS1, GRK4, CHCHD6, DYNC1H1, MED29, COX7C, ZNF567, THRAP3, SERPINI1, ZNF582-DT, SPAST,
CLEC16A, FUT1, PLEKHA1, CHAC2, TSC2, ZNF527, ZSCAN2, PGC, LOC554206, PPIL2, TSNAX, RAB1B, WDTC1, GGPS1, HSD17B14, SCAMP4, SIRAL1, LRGUK, BORCS7, ATP6V1F, UBA1, MGRN1, INVS, THAP11, C5orf58,
NMT1, TTLL9, FBXL19, FOSL1, PRPF31, DRC7, PDIA5, POLR1G, CCDC22, GMPPA, KIF5C, TRAF7, GTF2H4, CALCOCO2, APLF, MED15, ARID5A, CASZ1, EML6, IPO13, SF3B5, MARS1, SAMD12-AS1, TTLL13, FCSK,
NUTM1, TMEM69, ZKSCAN5, ACOX1, ZNF74, RPIA, SCAMP3, CYB561D2, TOE1, MVB12A, CHMP4B, ZFP28, EFEMP2, PSMC4, ZC3H11A, PHF13, ZNF227, FAM222A, RPL41, EMSY, DYNC1I2, CDC45, USP5, DAAM1, MFSD11,
RNF10, GPD1L, INO80E, IFRD1, CCDC88B, PLEKHB1, IFT74, KIF11, ADAM22, TMEM143, BABAM1, NOS3, NCOA3, KLHDC3, RAB3C, SESN2, UQCR10, ZNF419, FOXA3, ZNF446, CCDC117, PPCDC, ZNF79, DTX2, GDAP1,
IL11RA, NUCB1, ZFP91-CNTF, ODR4, PHLPP1, RPL15, STX4, LAMTOR2, SPMIP6, SLIRP-OT1, ZNF226, GPT2, HDGF, CNTD1, ARL10, NUTF2, HMG20A, MRPS22, CCDC157, RPL18A, FNTB, PPP1R12B, TMEM43, TMEM102, RBL2,
PSENEN, MSL3, BBS9, C19orf67, PRCC, DNM2, RNF121, BANP, RPS26, TUBB, DPM3, SNAPC3, EIF5B, NDUFV1, MTR, ADCK1, RPP21, TLE4, MT-TA, BTRC, PTOV1, FKBP4, FTO, HIGD2A, PRMT6,
SLC39A1, RIC8B, RNF169, NUP205, SF3B2, ZNF211, HSD17B4, C8orf44, LRRC45, FAM234B, RPS3, ADO, MINDY4, SNX17, DESI2, ITSN1, ZNF133, LOC730183, TBC1D8B, DNAJA3, C11orf58, POLDIP3, NDUFA3, AHCYL2, ZNF568,
PPP1R7, CBLL1, WDFY2, ZNF263, PRKCI, SNX1, ACADVL, TSSC4, RNASEH2A, HSPB9, MAF1, CTF1, PTPN22, AP2M1, MUS81, TRAPPC13, SLC4A2, RRS1, MAU2, TTC1, CCDC146, FEM1A, PLEKHA4, SMIM13, ASPDH,
PLPP7, TSACC, DCUN1D4, RPS27A, LCMT1, ARHGAP44, MIR106A, KMT2B, MAD2L1BP, KPNA2, ADIPOR2, ZNF774, SDCCAG8, FSD1, ZNF234, FUZ, HIKESHI, SUCO, LOC728752, ITPR1, TIMM21, DAZAP1, DNM1, TAF8, LLGL1,
SIRT4, PNPLA6, ALDH16A1, ATP5MC1, HEXIM2, GTF2I, NEIL1, MAP3K10, CCDC77, DNAJB5, FBXO9, ATG4C, TRUB1, ZNF862, TULP2, ZNF444, RAB8B, ZNF454, ADAT3, ZNF8, SMARCAL1, TXLNG, TMEM150B, PACRG, SNORA16A,
HSBP1, CCDC126, COX14, TMEM109, ZNF436-AS1, ZNF345, NUDT13, PCM1, CCT7, ERAL1, PRORP, NFATC3, STXBP5, ZNF213, ZFP2, PTCD3, TMOD3, BRMS1L, ENY2, TMEM63B, SRRM2, ZDHHC14, MYNN, FTL, PAPOLA,
RALBP1, PMM2, DLG4, SGSM3, MFN2, ZFP91, GRWD1, RLIG1, RPP30, MITF, PPP2R5B, MMACHC, FAM131A, NAA60, UBL7-DT, DMXL1, ETFDH, BCL2L12, VEZT, ZSWIM9, TTLL4, HMBOX1, TCEANC2, GYS1, BUB1B,
HSP90B1, ZNF879, ZNF331, R3HCC1L, CDCA8, CTDP1, SNHG16, ZBTB8A, TPGS1, UTP11, CNIH4, CMAS, MPI, PTPN12, ZNF485, ATG4A, BUB3, ZNF460, CDK8, KANSL1-AS1, C16orf86, PPRC1, PUF60, ZNF383, UBR2,
FEN1, IFTAP, SERTAD3, EXOC4, COPS7B, AFG1L, SEC61A1, RDH11, KIF2C, TMEM214, BOLA1, CFAP95, SHISA4, IRF3, VAPA, THOC6, AMD1, ZCCHC7, EIF3C, SUFU, ALPK1, ZNF277, VPS50, DYNC2LI1, SETMAR,
CCP110, CNPY4, ZNF233, ZNF354B, POP1, VRK1, DPYSL5, TMED9, ZNF354C, ATP6AP1L, PSMD2, ZNF570, DDX47, LOC100130987, TSNAXIP1, TMEM147, CMPK1, ZNF583, MRPL54, AUP1, MIB2, DDX25, HAUS1, PFDN6, MXI1,
NCLN, SLC35A1, SH3BGRL2, SIPA1L3, RAD51B, CIAO1, THTPA, ZNF284, ZNF174, PSMD11, ATP2A1
